Organism: Homo sapiens
Source: miEAA, NPInter mature

microRNAs (20):
hsa-miR-637 hsa-miR-764 hsa-miR-378c hsa-miR-608 hsa-miR-150-3p hsa-miR-940 hsa-miR-378a-3p hsa-miR-483-3p hsa-miR-1304-5p hsa-miR-378b hsa-miR-422a hsa-miR-423-3p hsa-miR-1827 hsa-miR-1234-3p hsa-miR-365a-3p hsa-miR-331-3p hsa-miR-149-3p hsa-miR-4268 hsa-miR-3184-5p hsa-miR-323b-3p

microRNA set: FBXO44
